GO term: positive regulation of reactive oxygen species metabolic process
Species: Homo sapiens
Database: Gene Ontology annotations
Description: Any process that activates or increases the frequency, rate or extent of reactive oxygen species metabolic process.
Identifier: GO:2000379
Synonyms: positive regulation of reactive oxygen species metabolism; positive regulation of ROS metabolic process
Parent terms: is a positive regulation of metabolic process; is a regulation of reactive oxygen species metabolic process
Regulates: positively regulates reactive oxygen species metabolic process
Child terms with annotated genes: positive regulation of superoxide anion generation (20); positive regulation of hydrogen peroxide catabolic process (1); positive regulation of reactive oxygen species biosynthetic process (19)
Aspect: biological process
Evidence codes: IC inferred by curator; IDA direct assay; IEA electronic annotation; IMP mutant phenotype; ISS sequence or structural similarity; TAS traceable author statement

Genes annotated directly (27):
- ZC3H12A (zinc finger CCCH-type containing 12A): involved in, IDA (occurs in endothelial cell of umbilical vein) PMID:22739135
- RNF41 (ring finger protein 41): involved in, IMP PMID:18541373
- PDGFB (platelet derived growth factor subunit B): involved in, IDA PMID:19019919
- AGT (angiotensinogen): involved in, IDA PMID:17906677
- ROMO1 (reactive oxygen species modulator 1): involved in, IDA PMID:16842742
- TGFBR2 (transforming growth factor beta receptor 2): involved in, IMP PMID:20160708
- DCXR (dicarbonyl and L-xylulose reductase): involved in, IDA PMID:19442656
- THBS1 (thrombospondin 1): involved in, IDA PMID:18757424; IDA PMID:24511121
- F2 (coagulation factor II, thrombin): involved in, IDA PMID:17275676
- PARK7 (Parkinsonism associated deglycase): involved in, IDA (has input hydrogen peroxide) PMID:20969476
- MAPK14 (mitogen-activated protein kinase 14): involved in, IMP PMID:20160708
- CDKN1A (cyclin dependent kinase inhibitor 1A): involved in, IMP PMID:20160708; IEA
- GRB2 (growth factor receptor bound protein 2): involved in, IMP PMID:20160708
- RIPK1 (receptor interacting serine/threonine kinase 1): involved in, TAS PMID:17979836
- AKR1C3 (aldo-keto reductase family 1 member C3): involved in, IDA PMID:19442656
- PDGFRB (platelet derived growth factor receptor beta): involved in, ISS; IEA
- ACOD1 (aconitate decarboxylase 1): involved in, ISS
- ACE2 (angiotensin converting enzyme 2): involved in, IC PMID:15380922
- PID1 (phosphotyrosine interaction domain containing 1): involved in, IMP PMID:20165904
- DHRS4 (dehydrogenase/reductase 4): involved in, IDA PMID:19442656
- TP53 (tumor protein p53): involved in, IMP PMID:20160708
- SIRPA (signal regulatory protein alpha): involved in, IDA PMID:24511121
- AGTR1 (angiotensin II receptor type 1): involved in, TAS PMID:17159080
- NOX5 (NADPH oxidase 5): involved in, IDA PMID:17275676
- AKR1C1 (aldo-keto reductase family 1 member C1): involved in, IDA PMID:19442656
- GADD45A (growth arrest and DNA damage inducible alpha): involved in, IMP PMID:20160708
- CBR1 (carbonyl reductase 1): involved in, IDA PMID:19442656

Genes annotated directly: involved in, IEA (6):
- CD36 (CD36 molecule (CD36 blood group))
- LCN2 (lipocalin 2)
- LEP (leptin)
- NFE2L2 (NFE2 like bZIP transcription factor 2)
- RIPK3 (receptor interacting serine/threonine kinase 3)
- TSPO (translocator protein)

Further genes annotated to more specific terms (36):
ADCY10, ADGRB1, APP, CD177, CLEC7A, CRP, CYBA, DUOXA1, DUOXA2, ELAVL1, F2RL1, FAS, FPR2, GNAI2, GRIN1, GSTP1, H19, ITGAM, ITGB2, MAPT, MIR24-1, MIR675, PLCG2, PRKCD, PRKCE,
RAB27A, SLC5A3, SNCA, SOD1, SOD2, SYK, TGFB1, TLR4, TLR6, TYROBP, ZNF205
